Set: Perineurioma
Species: Homo sapiens
Database: Harmonizome dataset DISEASES Text-mining Gene-Disease Association Evidence Scores 2025
Set type: disease
Association: gene-disease associations from automated text-mining of biomedical literature
Measurement: association by text-mining

Genes (86):
- CLDN7 (claudin 7)
- CLDN1 (claudin 1)
- CD34 (CD34 molecule)
- SLC2A1 (solute carrier family 2 member 1)
- CREB3L2 (cAMP responsive element binding protein 3 like 2)
- TRAF7 (TNF receptor associated factor 7)
- NF2 (NF2, moesin-ezrin-radixin like (MERLIN) tumor suppressor)
- MUC4 (mucin 4, cell surface associated)
- SOX10 (SRY-box transcription factor 10)
- CREB3L1 (cAMP responsive element binding protein 3 like 1)
- VGLL3 (vestigial like family member 3)
- NF1 (neurofibromin 1)
- CD99L2 (CD99 molecule like 2)
- CD99 (CD99 molecule (Xg blood group))
- FUS (FUS DNA/RNA binding protein)
- EWSR1 (EWS RNA binding protein 1)
- ANO1 (anoctamin 1)
- CHD9 (chromodomain helicase DNA binding protein 9)
- SMARCB1 (SWI/SNF related BAF chromatin remodeling complex subunit B1)
- TLE1 (TLE family member 1, transcriptional corepressor)
- PRX (periaxin)
- KIT (KIT proto-oncogene, receptor tyrosine kinase)
- CALD1 (caldesmon 1)
- MITF (melanocyte inducing transcription factor)
- CD68 (CD68 molecule)
- NAB2 (NGFI-A binding protein 2)
- MAMLD1 (mastermind like domain containing 1)
- STAT6 (signal transducer and activator of transcription 6)
- GFAP (glial fibrillary acidic protein)
- MME (membrane metalloendopeptidase)
- LZTR1 (leucine zipper like post translational regulator 1)
- PECAM1 (platelet and endothelial cell adhesion molecule 1)
- ALK (ALK receptor tyrosine kinase)
- SSX2 (SSX family member 2)
- BRAF (B-Raf proto-oncogene, serine/threonine kinase)
- CNP (2',3'-cyclic nucleotide 3' phosphodiesterase)
- ENO2 (enolase 2)
- UCHL1 (ubiquitin C-terminal hydrolase L1)
- CHD7 (chromodomain helicase DNA binding protein 7)
- TMEM141 (transmembrane protein 141)
- PLAG1 (PLAG1 zinc finger)
- B3GAT1 (beta-1,3-glucuronyltransferase 1)
- TLL2 (tolloid like 2)
- MYOG (myogenin)
- SSX4B (SSX family member 4B)
- SSX4 (SSX family member 4)
- CAMTA1 (calmodulin binding transcription activator 1)
- WWTR1 (WW domain containing transcription regulator 1)
- NCAM1 (neural cell adhesion molecule 1)
- CDX1 (caudal type homeobox 1)
- SS18 (SS18 subunit of BAF chromatin remodeling complex)
- SEC23IP (SEC23 interacting protein)
- TRAF4 (TNF receptor associated factor 4)
- PCMTD1 (protein-L-isoaspartate (D-aspartate) O-methyltransferase domain containing 1)
- VGLL1 (vestigial like family member 1)
- PRDM10 (PR/SET domain 10)
- FOXD4L5 (forkhead box D4 like 5)
- SSX1 (SSX family member 1)
- PDGFRA (platelet derived growth factor receptor alpha)
- ATF1 (activating transcription factor 1)
- SUZ12 (SUZ12 polycomb repressive complex 2 subunit)
- DSP (desmoplakin)
- MYOD1 (myogenic differentiation 1)
- PBX3 (PBX homeobox 3)
- MAP3K3 (mitogen-activated protein kinase kinase kinase 3)
- DCAF8 (DDB1 and CUL4 associated factor 8)
- C5orf58 (chromosome 5 open reading frame 58)
- BCL2 (BCL2 apoptosis regulator)
- TFE3 (transcription factor binding to IGHM enhancer 3)
- CDH9 (cadherin 9)
- PDGFB (platelet derived growth factor subunit B)
- GAB1 (GRB2 associated binding protein 1)
- S100A1 (S100 calcium binding protein A1)
- MRTFB (myocardin related transcription factor B)
- TPM4 (tropomyosin 4)
- TP53 (tumor protein p53)
- NCOA2 (nuclear receptor coactivator 2)
- CCNB3 (cyclin B3)
- CTNNB1 (catenin beta 1)
- ZNF444 (zinc finger protein 444)
- CALB2 (calbindin 2)
- RCBTB2 (RCC1 and BTB domain containing protein 2)
- TPM3 (tropomyosin 3)
- L1CAM (L1 cell adhesion molecule)
- PRKAR1A (protein kinase cAMP-dependent type I regulatory subunit alpha)
- TCF12 (transcription factor 12)
